# STAT3

Organism: Homo sapiens
Source: Harmonizome dataset Hub Proteins Protein-Protein Interactions
Set type: hub protein
Association: protein-hub protein associations from aggregated protein-protein interaction data
Measurement: association by data aggregation

signal transducer and activator of transcription 3 (acute-phase response factor). The protein encoded by this gene is a member of the STAT protein family. In response to cytokines and growth factors, STAT family members are phosphorylated by the receptor associated kinases, and then form homo- or heterodimers that translocate to the cell nucleus where they act as transcription activators. This protein is activated through phosphorylation in response to various cytokines and growth factors including IFNs, EGF, IL5, IL6, HGF, LIF and BMP2. This protein mediates the expression of a variety of genes in response to cell stimuli, and thus plays a key role in many cellular processes such as cell growth and apoptosis. The small GTPase Rac1 has been shown to bind and regulate the activity of this protein. PIAS3 protein is a specific inhibitor of this protein. Three alternatively spliced transcript variants encoding distinct isoforms have been described. [provided by RefSeq, Jul 2008] (NCBI Entrez Gene Database, 6774)

Genes (183):
ALK, APEX1, AR, BANK1, BCL3, BHLHE40, BMX, BRCA1, BTK, CCND1, CCP110, CCR1, CCR2, CCR5, CDK2, CDK5, CDK9, CDKN1A, CEBPB, CISH, CREBBP, CRYAB, CSF2RB, CSF3R, CTR9,
CXCR4, DAPK3, DAXX, DNMT1, EGFR, EIF2AK2, ELP2, EP300, EPHA3, EPHA5, EPHB1, ERBB2, ESR1, FER, FES, FGFR1, FGFR2, FGFR3, FGFR4, FGR, FHL2, FLT1, FLT3, FOS, FOXM1,
FYN, GADD45GIP1, GATA1, GATA2, GHR, GSK3A, GSK3B, GTF2I, HAX1, HCK, HDAC1, HDAC2, HDAC3, HDAC4, HES1, HES5, HIF1A, HNF1A, HOXC11, HSP90AA1, HSP90AB1, HSPB1, HUWE1, IFNAR1, IFNAR2,
IFNGR1, IGF1R, IKBKB, IL17A, IL17F, IL1RAP, IL23R, IL2RA, IL2RB, IL6R, IL6ST, IL7R, IL9R, INSR, IRAK1, IRF9, JAK1, JAK2, JAK3, JUN, KAT5, KDR, KHDRBS1, KIT, KPNA1,
KPNA6, KRT1, LCK, LEP, LEPR, LYN, MAP3K1, MAP3K7, MAPK1, MAPK14, MAPK3, MAPK8, MAPK9, MET, MLF2, MTOR, MYOD1, NCOA1, NDUFA13, NFKB1, NFKB2, NFKBIZ, NLK, NMI, NR3C1,
PCBD2, PDGFRA, PDGFRB, PDIA3, PELP1, PIAS1, PIAS2, PIAS3, PIAS4, PIN1, PML, PRKCB, PRKCD, PRKCE, PRKCG, PRKCZ, PTK2, PTK2B, PTMA, PTPN1, PTPN11, PTPN2, PTPN6, RAC1, RACK1,
RB1, RBM8A, RELA, RET, RPA2, RPS6KA3, RPS6KA5, SLC40A1, SMAD1, SMARCA4, SOCS3, SOCS7, SP1, SRC, SS18L1, STAP2, STAT1, STAT3, STAT4, STAT5A, STAT5B, STAT6, STMN1, STMN3, SUMO4,
SYK, TRIM28, TRIP10, TSHR, TSLP, TYK2, ZNF148, ZNF467

Link: http://www.ncbi.nlm.nih.gov/gene/6774
